Organism: Drosophila melanogaster
Source: GTRD 18.06
Method: at least one ChIP-seq meta-cluster of the factor in the promoter, -1000 to +100 bp from the transcription start site

Bound genes (2232):
Mur2B, nrv1, mir-2491, emb, Su(var)3-7, RpL36, Lamtor3, CG33514, RasGAP1, mRpS23, CG9302, PNPase, CG12299, PIG-A, chn, RhoGEF2, Setd3, CG11927, Amun, mthl5, P58IPK, vsg, CG32767, Cchl, CG13931,
Elp6, Poxn, Jwa, CG11357, SLIRP1, PIG-G, UbcE2M, lncRNA:CR30055, CG10098, PIG-C, PAPLA1, CG44001, GstZ2, CG13850, B4, mus301, CG13605, Zn72D, CG5131, Pbp95, CG17977, SMC2, for, Aef1, pre-mod(mdg4)-V,
GIIIspla2, MFS10, MTF-1, pll, wac, Mvb12, Bet3, snoRNA:Me18S-A469, lncRNA:CR43808, sm, Ir60e, OtopLa, CG7992, cic, SecS, Uba3, CG31789, CG10353, Dhod, CG15111, Cen, AP-1sigma, Dpm2, asrij, CG3358,
Reph, Vha13, CG12948, muskelin, SF2, Rab3GAP1, CG8833, RabGGTa, X11L, asRNA:CR45908, brk, COX8, CG31922, Rack1, CG8202, Vps50, MICU3, CG8079, Mical, snoRNA:Me28S-A774b, Spn88Eb, RluA-1, SMC6, CG33465, sds22,
Fib, orb2, rt, CG7639, SAK, Cyp6t1, lncRNA:CR45168, CG10147, Tbc1d22, CG14711, schlank, bbg, snoRNA:Or-CD11a, oxt, Prp31, CG8419, Blos3, twz, CG6276, mtd, ft, tum, Smyd3, CG11899, trol,
CG15717, AspRS, RpL37-1, Nadk1a, CG8788, CG11970, Polr2B, Fem-1, sofe, sea, loco, Rad60, kel, CG7130, CG2747, wech, lncRNA:CR42657, Sin1, CG34309, GCS2beta, CG10467, RhoGAP93B, CG1907, CG11710, RpL18,
lqfR, soti, CG7148, CG5888, Fibp, ASPP, SNF4Agamma, Nopp140, Hr96, ThrRS, Pal1, pre-mod(mdg4)-X, CG9338, smg, CG6204, Tsp3A, gw, fng, ND-42, sowah, Alh, CG3638, APP-BP1, eIF3a, Lkb1,
CG2200, RpL26, asRNA:CR45264, SH3PX1, Phf5a, lig, CG14435, U4-U6-60K, CG7745, Pex10, Nop56, mgl, FBgn0052226, ACOX1, TppII, Megf8, mamo, CG15653, Irbp, wake, TfIIA-L, sle, MESK2, CG4743, CG42637,
Nek2, Sec61alpha, Cdk12, CG15445, CG4297, Taf7, CG43658, RpS6, Ars2, Mapmodulin, Galphao, RanGAP, ph-p, Oatp74D, gukh, jigr1, mei-41, CG6511, CG32982, Glyp, Cip4, mrt, tRNA:Val-CAC-1-1, ND-B17, Fis1,
Fer1HCH, RpL35, fws, CHMP2B, CG10324, RhoGDI, CG5805, snoRNA:Me28S-A774a, melt, mgr, lncRNA:CR44589, sloth1, fw, fzr, lncRNA:CR31044, CG32137, CG30414, lncRNA:CR43700, AnxB10, Cyp6a2, snRNA:U6:96Ac, ssx, Nup154, DhpD, HBS1,
COX6B, CG9662, blw, Csp, Vha16-1, eEF2, elm, stv, CG30349, CG1602, CG31875, ds, Coop, PlexA, CG14100, Rtca, RabX1, Srp72, Ip259, CG13921, heix, SsRbeta, mthl1, SLIRP2, Ucp4A,
CG9801, Coq7, loj, CG4829, CG8320, fs(2)ltoPP43, Hmt4-20, Obp83g, PAN3, Vps36, Ino80, CG5554, deltaCOP, bcn92, osi, MED27, CG2186, Atg9, CG13631, CG43783, lncRNA:CR44149, Cdc16, Ype, CG42380, DIP1,
CG5885, sdk, Rrp6, FBgn0259704, CG32512, SLC5A11, Sans, asRNA:CR46082, snoRNA:U49:66Da, ntc, PIG-L, Pgant3, CG17328, CG9775, H2.0, adp, CG45544, wapl, CG10555, CG4294, CG3165, RpL23A, CG17834, TH1, CSN5,
CG1785, DIP2, Cap-H2, snoRNA:Me18S-C419, CG9215, temp, DnaJ-H, Pdp, CG18549, nej, Taf4, snoRNA:Psi28S-1232, Uba2, CG3253, Pgant35A, CG15892, prage, LeuRS-m, lncRNA:CR44096, ZnT77C, CG7950, Adh, Brd, Cp190, CG31176,
CG13585, CG34231, Mccc1, msl-1, CG13933, Atg17, CG45065, Dpy-30L1, mRpL54, alc, Argk1, CG34150, Uba1, Nagk, Rab30, pre-mod(mdg4)-Y, bowl, CG15097, CG13016, PNUTS, psidin, SdhA, lncRNA:CR45352, FBgn0039450, sol,
CG31431, CG1142, CG5001, CG17075, CG3104, mu2, HSPC300, CG45100, Tmf, prd1, Hsp83, Jheh1, Hsp27, Mrtf, Tbcd, mys, Btk, bys, CG7841, CG6425, Lipt1, CG17490, Gorab, snoRNA:Psi28S-2648, Br140,
GlcT, Fancm, CG10804, rumi, Ssl1, Clp, r2d2, sty, CG31917, Coq4, mir-2496, Kdm4B, CG5254, Ravus, BCAS2, CG12325, CG6321, Taldo, Syx17, PIG-F, Nubp2, MED21, Rbf2, Abi, app,
Bulli, RpS18, CG15822, Neos, CG9399, Elp4, CG18809, CG7810, CG12129, Cpr62Ba, Eip74EF, tRNA:Asp-GTC-1-4, Gmppa, RpS5a, fsd, sloth2, CG12321, Patsas, Rad51D, Flo2, CG1827, CG11378, Kah, by, Tsp29Fb,
alien, Rpn3, cact, Oda, RpS15Aa, barc, CG12567, Cbp20, CG7849, CHES-1-like, Coq3, Toll-7, Hmu, Nacalpha, RpS2, pasi1, Ank2, lncRNA:TS2, CG10343, FBgn0264816, Mhcl, Mer, CG9586, Ciao1, asRNA:CR45928,
MFS18, CG14777, CR15345, CG5541, CG33177, yin, Tpi, Nbr, Dus3, CG13390, CG7988, Spred, Pfdn6, Anp, tweek, aurA, CG32856, lncRNA:CR44331, Oatp30B, DUBAI, TfIIB, CG10338, CG6550, Sec6, lncRNA:marge,
Bug22, tfc, Cox17, CG17982, Naa80, CG10077, Brf, l(3)72Dn, dia, CG14903, ebi, Pkc98E, CG1607, gb, VhaM9.7-b, stg, Hsc70-5, SrpRbeta, CG5910, CG1965, LRP1, Gint3, Rab39, idc, CG7220,
lncRNA:CR45820, PPO3, Snapin, grp, Pdss2, Nup43, mir-308, CG16721, RpL19, skd, how, CG30010, tRNA:His-GTG-1-3, CG1523, Obp99b, MED30, mi, Ppt1, asRNA:CR44382, Mitofilin, Epg5, tank, CG15082, modSP, FBgn0265180,
CG33170, CG3552, regucalcin, CG4497, CG17726, Nup160, E23, Rbp6, Lpin, Acf, Msh6, Agps, snoRNA:Or-aca2, CG15387, CG42496, CG7379, Src64B, Ing5, snoRNA:Psi18S-1275, vig2, WRNexo, CG10383, Chd1, CG42306, Pdrg1,
nxf4, Golgin245, Etfb, CG12379, asRNA:CR44429, EMC1, snoRNA:Me28S-A2113, snoRNA:Psi18S-1295, BORCS6, Hacl, Pax, CG14229, Dp, Boot, CG31548, pico, CG10376, CG44040, CG15546, cag, NLaz, CG4658, Mtpalpha, indra, lncRNA:CR33218,
Gyc76C, CG4645, tRNA:Tyr-GTA-1-8, wmd, CG30431, mfrn, CG8097, Nuak, CG2611, CG14968, RPA1, CG11309, CG17028, Pino, mrn, CG15011, Tmem63, asRNA:CR44031, CG1792, Hem, POLDIP2, hpo, CG15784, betaggt-I, Hs2st,
CG16787, Rpp14a, CG4042, Ns2, SuUR, lncRNA:CR44712, Afg3l2, RpL34b, Samuel, GatA, CG3860, CG32687, Bcat, Atg2, nAChRalpha7, ERR, MED7, TM9SF2, RpL11, CG2656, CG12986, CG17570, CG15141, E(bx), pigs,
FBgn0001974, Dtwd2, CG7685, slx1, CG17260, sotv, PIG-U, CG4496, CG8100, EMC3, Eno, Decay, RpL30, tRNA:Trp-CCA-2-6, comm2, chas, amon, ninaG, Amacr, Tsp42El, sau, ben, CG42382, Sclp, Mcad,
MED15, Muted, CG2246, Tango10, fl(2)d, NHP2, CG12096, Ctf4, Fs(2)Ket, CG46311, Sirt1, bark, Hnf4, tzn, CG10628, Srp14, mod, CG9886, CG3632, pins, RpL14, Cht7, RpS29, CG31174, Gp93,
CG33332, CG4338, Charon, CG34213, CG9981, twf, PolD2, CG12118, Zfrp8, CG12024, yip2, lncRNA:CR44966, FBgn0086080, CG3342, CG9948, CG6928, Pex6, CG10433, meigo, FBgn0260441, CG44838, Top1, ScpX, Acat1, coro,
CG1236, CG6345, pck, CG10165, CG10984, RpL35A, Su(P), Rab7, cer, Neurl4, CG7330, CG4313, pre-mod(mdg4)-AD, CG10660, Seipin, CG12075, lncRNA:CR44503, CG7943, CG42233, RpS16, PIG-Q, Hsp26, unc, IFT52, CG9386,
eIF1, spidey, CG11723, Acbp1, PGRP-LB, FAM21, lncRNA:CR44546, Rint1, CG4592, pns, E(spl)mdelta-HLH, RpS23, lncRNA:CR44985, lncRNA:CR43475, ph-d, Bub1, CG5758, Ube4B, lncRNA:CR45478, lncRNA:CR46090, Sin3A, Utx, asRNA:CR45270, Cdk4, Prx2,
Gapdh2, CG12935, jbug, FBgn0032361, IntS9, gish, CG42747, Dph1, lncRNA:CR43717, Atg7, CRIF, Gr32a, Gcn5, eIF5B, CG34195, mbl, jagn, BckdhA, CG13097, Incenp, CG8034, spn-A, CG8841, Kal1, PIG-M,
Mau2, CG8004, tRNA:Trp-CCA-2-2, DCTN1-p150, Rrp40, CG1662, l(2)k09848, CG14882, CG6770, Tango2, NC2alpha, CG2698, RpL9, CstF64, snoRNA:Psi18S-920, p38a, lncRNA:CR45036, Atg6, CG8323, lncRNA:CR43650, mir-305, l(1)G0320, CG7747, Kap-alpha3, scaRNA:MeU5-C46,
CG15529, smid, CROT, FBgn0036999, CG14314, tRNA:Gln-TTG-2-1, CG42240, RpS27A, Ip6k, CG15120, dpa, CG3698, CCHa1-R, stwl, Lip4, CG4598, DEF8, Sqor, Pex11ab, Hakai, CG32075, CG32448, pre-mod(mdg4)-U, HemK2, Usp30,
Aps, CG42837, CG3609, lncRNA:CR44810, CG3735, lncRNA:CR44699, Vha36-1, FBgn0086031, CG32590, lncRNA:CR45568, nanos, sbm, asRNA:CR46194, Rtnl1, cpo, wnd, RpL24, asRNA:CR43425, RpL36A, Hsc70-4, l(2)37Bb, snoRNA:Psi28S-2626, CG8360, tRNA:Tyr-GTA-1-7, mTor,
sqh, CG3071, CG2614, CG2321, Arp3, lncRNA:CR45054, CG1971, CG4911, snoRNA:Or-CD11c, apt, CG34221, CG32182, Dlic, hfw, CG2772, asRNA:CR44340, Pld3, CG10958, CG6966, Rbp1, brun, CG12106, Herp, Ugalt, lola,
RabGGTb, asRNA:CR46044, lncRNA:CR46210, asRNA:CR43463, CG9522, Lon, snoRNA:Psi28S-1175a, sturkopf, Ids, CG31076, bgcn, Nepl19, GstE13, Mtch, cry, Polr2H, Atf3, CG11248, Ykt6, mRpS7, CG18476, Lip3, Pomp, CG4586, Regnase-1,
mdy, senju, Pak, CG11170, TAF1C-like, CG31869, CG9471, Ttc19, Rab18, Agpat1, CG3788, CCT8, Cyp310a1, l(3)04053, Alg3, Traf6, Stt3A, MRP, lncRNA:CR44392, Larp7, CG4709, gfzf, Rme-8, CG13185, Hcs,
Spt6, CG3163, unc-119, Sk2, MagR, lncRNA:CR44684, CG3009, RhoGAP16F, egl, Rap2l, CG12316, Kr-h2, D19A, CG1774, Tob, Polr2F, brwl, gwl, CG3909, Mob2, CG15646, CG8389, pbl, CG5611, CG8132,
CG7183, CG11041, ND-24, Tapdelta, Taf8, Ufsp1, CG15118, sti, Rev1, Drp1, papi, chb, Nup58, spi, Gyf, CG7182, prod, MICAL-like, levy, SerRS, GluProRS, Rbbp5, RpL15, Dap160, tamo,
Fhos, CG17385, pre-mod(mdg4)-AB, rdog, bves, Rap1, CG2100, Mic26-27, CG15343, krz, snoRNA:Irbp-a, Fbxl4, CG17597, CG15019, CG4820, tutl, CG5916, Nmda1, Xbp1, pyd, RpL31, bin3, Vha16-5, Epp, Sbat,
Dic1, bigmax, JMJD6, CG1407, CG10413, oaf, FBgn0266441, ZnT86D, lncRNA:CR43951, asRNA:CR44998, FBgn0026370, Dph2, CG8281, Try29F, Inx7, Glo1, CG4022, Gk1, gro, Ifrd1, CG3434, mRpS31, Hap40, ifc, lncRNA:CR43704,
CG8298, Nepl20, CG5098, CycD, FBgn0028336, RhoBTB, CG31808, CG13994, DNaseII, CG34206, CG42260, Nipped-B, CG2519, Zasp52, hzg, CG8892, RpL27, CG1620, Svil, CG7218, TTLL5, CG6891, CG9154, CG32808, CG9147,
Cap-D2, Syp, e(y)2, CG8067, klar, CG1354, whd, ReepA, CG2608, Icmt, CG32115, GILT2, spri, lncRNA:CR34335, RpL10Ab, RpL22, Rpe, RagA-B, Golgin97, CG18661, CG7668, Mybbp1A, CG8188, tmod, pre-mod(mdg4)-AE,
O-fut2, Mtl, CG17065, Mettl2, uno, ND-MWFE, Shc, POSH, Agxt, lncRNA:CR44068, Pis, CG11456, Ide, snoRNA:Psi28S-3327a, pont, scat, Msr-110, CG3040, Tango14, CG13807, FBgn0030170, CG31125, Als2, Traf4, asRNA:CR45281,
CG2003, lncRNA:CR45593, CG9727, nw, pre-mod(mdg4)-E, Pgant1, mal, Reg-5, PGAP2, l(2)gd1, Acsf2, Bem46, CG42524, Nrx-1, His2Av, bcd, Ndfip, RnrS, CG8135, Bap60, eEF5, mlt, RpS4, phr6-4, Kank,
alphaCOP, Naxd, Ldh, RpL4, lncRNA:CR43716, CG17294, sni, CG3587, lncRNA:CR44605, CG3919, CG34126, mir-275, CG7546, Bdp1, snoRNA:Me28S-A1666a, RpL17, lilli, CG4101, CG9992, sick, CG34140, CG1074, Klp31E, CG11779, Sec23,
armi, CG12170, CSN3, snoRNA:Me28S-G2173, CG1647, CG11247, D19B, lncRNA:CR45650, mir-4981, fz3, Atat, CG42268, Dus2, CG4707, asl, Ufd4, TBC1d7, CG7099, mxt, Jhbp2, ms(3)K81, asRNA:CR42254, CG34056, Adk2, p24-1,
SelT, mnb, Pgk, frc, CG7044, dpr14, Art3, CG15237, Grx5, CenG1A, Ogg1, mts, Reck, CG43163, Ire1, peng, Fmo-1, Wdr37, CG12909, CG8814, zf30C, Vps52, Trp1, lncRNA:CR45444, Tdrd3,
Act5C, Mtap, SCCRO4, lncRNA:CR45668, larp, CG30373, brm, eIF3c, HP6, tacc, Sry-delta, lncRNA:CR46006, ed, InR, ebd2, Inx2, lin-52, CG4887, pre-mod(mdg4)-C, CG17271, CG5953, Z600, Dci, CG33695, tou,
Nup37, CG11857, rgn, Zaf1, CG5815, betaTub56D, FBgn0265191, CG13689, Ten-a, CG14502, lncRNA:CR43399, Ac78C, Hmbs, l(2)k14505, CG3655, Duox, CG8778, mask, lncRNA:CR43940, Synd, CG18128, wgn, mars, C3G, Sirt6,
Reps, asRNA:CR44124, Mad, CG3961, CG12942, Ac13E, RpL41, Brms1, Tnpo, tRNA:Leu-TAA-2-1, eEF1gamma, Arl5, CG42526, Tpst, MED31, Ns4, CG11695, Sys1, COX5B, lncRNA:CR44366, Lipt2, CG14650, CG1632, Tusp, CG10747,
CG12093, FBgn0033356, Mcm2, retm, CG13018, RpLP0, Taz, SkpA, Atpalpha, CG1888, Mec2, MEP-1, CG4049, htk, mRpL11, unc-5, CG34417, Gmd, CG11593, EMC6, pds5, CG5946, CG32176, Ubi-p63E, CG12643,
Nin, CG14610, CG14352, CG11267, mRpS25, CG7785, Rcd5, mRpL34, Ice1, Xe7, Dpp10, Bgb, Rtel1, ND-51, Dsp1, rdx, CG31778, CG9641, IntS4, CG1640, Dpit47, Root, CG13566, Chchd2, EloB,
FBgn0021818, Klc, spas, Slh, CG2211, lncRNA:CR44723, Cnx99A, Mppe, sky, CG7369, mRpL20, cnc, CG8372, CG12091, Fbw5, uri, mrj, Tm1, RpL38, sp3, CG44286, CG33932, Naus, DAAM, CBP,
Tim10, asRNA:CR11538, vers, Taf5, Vha68-1, CG3437, CG15905, CG8319, Gtpx, Faf2, Pgm1, Hipk, CG42361, lncRNA:CR43287, CG7632, Setx, lncRNA:CR44619, cin, CG9706, eEF1alpha1, Ttc1, Tak1, Ppcdc, CG31224, CG15747,
FBgn0035416, Mfe2, stet, CG18480, Krn, CG7806, lncRNA:CR45643, CG15771, CG8152, Gbs-70E, mRpL35, CG31510, Adck1, RpL32, CG12301, px, CG3740, CG33995, NTPase, lncRNA:CR45660, ver, CG42379, RpLP1, svr, Mkk4,
Prx4, Bacc, CG13887, CG44569, CG1105, RpL13A, pod1, usp, CG31886, ND-ASHI, Sec5, HmgZ, l(2)34Fd, pes, CG3776, can, fs(1)N, Arl1, Nct, CG43814, CG3815, alpha-Catr, CG12877, Sdb, CG33331,
CG5180, Mon1, CG17574, CG33169, Moe, lncRNA:CR45754, dnc, Syx4, Hsp60A, mRpS6, lncRNA:CR45721, Gbs-76A, ex, rdgBbeta, Ptpmeg2, Dph4, Wdr24, Tango9, fliI, lncRNA:CR32636, CG33946, beta-PheRS, CG33080, nmdyn-D6, l(2)k05819,
Lmpt, E(spl)m7-HLH, CG17816, CG5846, CG12268, CG4408, Keap1, snoRNA:Psi28S-2949, CG11523, RpL28, Cnep1r2, Rs1, shop, Elp5, Hph, l(2)k01209, Prx6a, Sym, Sec20, CG42671, RAF2, Spase22-23, CG14207, Gprk2, nod,
ttv, Best1, CG34376, CG3348, CG5439, CG15096, snoRNA:Me28S-G3255a, CG10962, CG10898, FBgn0266452, SNRPG, Noc2, Ir94h, CG42381, Ama, NFAT, tRNA:Gly-GCC-1-6, zormin, CCKLR-17D3, Doa, Vlet, Snap29, CG5746, Arpc4, ZnT49B,
CG3792, CG14965, Dg, Csl4, elgi, bbx, Zdhhc8, CG11839, CG7737, CG43736, fy, trem, lute, CG6565, cold, PCNA2, hdm, CG4199, Pngl, Rpp20, HtrA2, CG7744, CG31957, MED17, Tsp42Eq,
Fatp2, Sema1a, rho-7, Top2, Tom7, CG4942, CG11275, Mal-A5, CG3085, lncRNA:CR44709, tefu, Sox14, Mrm2, Grip71, corolla, CalpB, Acn, CG7083, Su(z)12, frj, CG1896, osp, eRF1, CG17646, CG43102,
capt, PGS1, mtSSB, CG32100, Ccs, AP-2alpha, CG33229, CG9815, Usp12-46, lncRNA:Hsromega, pnut, or, csw, ERp44, CG4440, Alp12, RpS19b, Hpf1, snoRNA:Me28S-G3081a, spel1, lncRNA:CR44092, mRpS2, gce, SCOT, asRNA:CR44065,
RpS10b, CG10336, asRNA:CR45999, shn, cnn, Pp2C1, ArgRS, Pde6, CG13896, CG34447, Rab5, SoYb, CG12016, Pisd, Liprin-beta, Phyhd1, CG8046, CngA, CG12194, CG34038, pippin, Fsn, HPS1, CG14636, Rlip,
snoRNA:U49:66Db, SMC5, CkIalpha, CG32276, CG42360, bif, orb, RpS25, Plap, tRNA:Glu-CTC-3-1, lncRNA:CR45808, asRNA:CR44169, CG31262, Msp300, nebu, JIL-1, tud, CG3652, Gs2, Pgant4, sw, Karybeta3, MFS15, BBIP1, asRNA:CR43481,
eIF2Bdelta, CG4593, lncRNA:CR45234, RpS21, CG13616, msk, RNaseZ, RpS7, DCP2, CG14079, Pex14, CG3744, EloA, Fam92, Spec2, NaCP60E, REPTOR, CG8420, CG5757, capu, eIF6, kra, Sarm, didum, Gart,
Aptx, lncRNA:CR44936, Pop2, Nelf-A, Cht8, Ranbp21, Dp1, ND-75, Snx21, CG10947, pyx, CG8187, plu, CG4239, FBgn0035987, CG5114, Atet, aru, CG5500, CG9427, HERC2, tral, GNBP3, Sirt2, CG2258,
CG32017, Ent2, CG14434, Tmx3, Myo95E, CG3857, FBgn0037010, tRNA:His-GTG-1-2, CG10214, Prps, CG5742, ValRS, Rbsn-5, CG10274, Mnat9, CG15390, alt, CG18418, Gdap2, CG13339, swa, CG3337, Pex16, RecQ5, Lint-1,
tRNA:Leu-CAA-2-2, cue, CG8306, CG9849, Sas-4, Hat1, snoRNA:Or-CD11b, ctp, CG7115, CR43100, tai, CG9890, l(3)psg2, TP53INP, Pih1D1, nord, CG11180, Chro, Cyp6u1, tth, Idh3g, CG13919, CG11964, CG13690, veil,
lncRNA:CR44281, tyn, ppk29, CG7362, TRAM, RpS26, Ran, Son, CG45101, CR42490, CG44000, Hexo2, lncRNA:CR44895, CG4558, alpha-Cat, scaRNA:MeU1b-A234, Vinc, CG7564, RpS27, asRNA:CR46264, mtgo, CG30122, YME1L, mthl14, RpS14b,
CG43389, SMSr, Kpc1, CG12499, CG10802, dl, Rb97D, lncRNA:CR45010, FBgn0053199, Poxm, tRNA:Val-TAC-1-1, GstT4, CG8908, Hex-A, garz, snoRNA:Me28S-A3407a, msi, CG4360, lncRNA:CR43963, row, asRNA:CR44892, 140up, CG10026, l(3)05822, asRNA:CR45682,
UQCR-14, pre-mod(mdg4)-W, CG6415, Mms19, ArgRS-m, l(2)k09913, east, lncRNA:CR44547, tnc, Psa, CG6695, CG6333, CG7536, TBC1D23, CG6178, lncRNA:CR44933, CG10068, shep, Sox102F, CG42497, CG2921, RpL5, Cdk1, MYPT-75D, CG2617,
CG9921, CG32264, CAH3, CG3847, CG7484, asRNA:CR44512, Myd88, bic, CG10366, CG45064, Miro, dlp, CG13085, Sec3, CG31638, Adgf-A2, asRNA:CR43257, snoRNA:Psi28S-2444, Adhr, BEAF-32, CG17754, Cht11, fs(1)h, Tmem18, snoRNA:Psi18S-1347a,
trio, CG42232, PlexB, lncRNA:CR46061, prtp, velo, CG3045, CG4686, Syx16, snoRNA:Or-aca5, Ubc6, CG13101, Sptz, Osi24, CG42542, Rsbp15, grh, eIF3m, CG13901, CG4161, shot, dsd, mRpL24, CG32243, RpL10,
CG8142, par-6, AP-1mu, asRNA:CR45008, lncRNA:CR44339, aos, magu, bchs, CG2993, CG18659, sgg, Madm, lili, CG15628, CG3902, Ptpa, IntS11, mRpS10, CG43295, CG10418, CG2126, CG11089, Sc2, CG15891, Tnpo-SR,
Tfb5, Enoph, Caf1-180, Ets96B, goe, RIOK1, CG34288, AMPdeam, CG4860, dup, CG7071, Nup98-96, Uhg1, Kmn2, CG7720, Cyp6v1, Cog3, sls, HisCl1, CG8531, org-1, Stt3B, CG2865, Mgstl, CG13531,
Elys, E(z), piwi, Sfmbt, CG3032, Trpm, CR42875, PTPMT1, moody, dmGlut, CG34398, Nhe3, snRNP-U1-C, Tim17b1, asRNA:CR45804, elav, aph-1, Hydr1, RpL39, CG7386, Rif1, CG42808, Irbp18, Lamtor5, CAP,
Gga, Deaf1, MBD-like, Sesn, asRNA:CR45827, Ndf, CG2930, Helz, Pyroxd1, CG12253, CheA56a, Ipk2, mxc, NK7.1, orion, P5cr, Hs3st-A, Exn, CG1943, rdgC, CG13082, UK114, lncRNA:CR43837, CG12929, CG7394,
lncRNA:CR45906, Hr3, ear, CG2006, Pex13, caly, CG6927, wrd, CG8036, jar, mRpL4, St2, SCCRO3, SelG, COX7B, CG31855, Atg18a, His3.3B, sut1, Nup35, asRNA:CR44960, P5CDh1, Nelf-E, lncRNA:CR42862, Ptp99A,
CG32022, ball, CG1628, CG1275, CG31145, Smg5, Nf-YA, U2af50, RpL23, lama, psq, CG1208, IleRS, Ercc1, lncRNA:CR44440, Fbxo42, Npc2b, GAPcenA, Trmt6, chif, dpr20, mRpL18, Hrd3, lncRNA:CR32660, CG5498,
Dlc90F, mRpL41, Xpc, dop, CG2816, CG17778, Rrp1, CG12343, Sf3b6, Got2, CG12099, CG17104, CCT3, CG42245, Tlk, EndoG, sbb, ATPsynE, CG13671, CG33116, Ufc1, CG43293, CG14757, Phs, beta'COP,
Slu7, CG8353, lncRNA:CR44091, Agpat3, CG11151, BCL7-like, RpS20, sNPF, CG31381, dgrn, Afti, Cds, tst, mbc, Bub3, lncRNA:CR44867, ITP, Fpps, lncRNA:CR44636, Herc4, snoRNA:Me28S-U2134b, snoRNA:Psi28S-2562, wdb, Uch-L5, Dhps,
Daxx, CG31650, FBgn0259705, Eip63E, pad, CG12025, Lk6, CG10375, lncRNA:CR44635, Strip, FucTB, cindr, CG5355, CG10527, cuff, MED16, cu, Blos2, Cpsf100, CG1309, Rlb1, CG13876, Kif3C, CG31807, CG11597,
CG9004, CG6454, Cul2, Rdh1, CG7789, faf, Mkp, Ripalpha, Dnz1, Pfrx, eIF2Bbeta, pths, CG2004, slv, gammaTub23C, Jarid2, hid, Hers, RpL7, Paics, CG42694, Taf2, qsm, CG3281, THG,
CG13126, asRNA:CR46145, CR33222, Sema5c, eIF2D, GrlHz, tin, Piezo, RapGAP1, yps, CG18622, Polr2J, Daao1, lncRNA:CR45693, Rpn5, VhaM9.7-c, asRNA:CR44390, mthl3, CG10600, CG10435, anox, Treh, Srg3, asRNA:CR43243, RpS28b,
CG7328, CG7029, mRpL23, Zif, M1BP, lace, CG9356, Polr3H, lncRNA:CR43988, CG6330, CG17896, CG8578, pdgy, Lap1, snoRNA:Me28S-U2134a, Cnb, vir, CG1635, cm, Ada3, Tsp42Er, CG33792, CG14860, RpL37A, Fkbp14,
Dys, PIG-K, Vha100-2, tty, CG10602, snoRNA:229, CG7006, HDAC3, imd, MED6, ZnT63C, CG14269, Kat60, Dh31-R, Idua, Eogt, sgll, Fer2LCH, Tina-1, numb, CG8490, Rnp4F, mRpL37, IntS10, lncRNA:CR42794,
CNBP, PpD3, EMC4, Karl, Sptr, rtv, CG3625, Non2, Tcs5, RhoGEF4, CG4914, out, CG13501, Magi, Ras85D, CG1227, l(3)neo38, CG31550, MTA1-like, beta4GalNAcTB, lncRNA:CR44662, Hdc, Ubr3, DPCoAC, CG14762,
lncRNA:CR44365, Uhg4, CG7342, CG4572, fbl, IntS6, CG41099

Factor: CG31627 (uncharacterized protein)
